Transcription factor: Kdm6a (lysine (K)-specific demethylase 6A) (part 3 of 4)
Species: Mus musculus
Database: TFLink, small- and large-scale evidence

Targets, continued:
Bdh2, Ddah1, Tdrd9, Ss18, Stambp, Nedd8, Atp5f1b, L3hypdh, Lrrc55, Txndc12, Cdhr1, Pole3, Snip1, Epb41l1, Ajuba, Nfatc4, Muc20, Satb1, Epdr1, Pih1d1, Akap7, Rbm28, Tasor, Tfpt, Rps21,
Hmgxb4, Nsun7, Chac2, Kcnc2, Coq10a, Lpin3, Bpifb4, Ankrd52, Samd15, Trmt10c, Rps18-ps6, Ptgr2, Wdr45b, Slc6a8, H2-Aa, Igkv12-46, Adpgk, Oat, Crcp, Hspd1, Txnl4a, Smg7, Slc35a1, Cyp2d10, Cnbd2,
Phip, Gchfr, Gtf3a, Adipor2, Cdin1, Scyl2, Ank2, Gab2, Spata18, Mrpl14, Map4k5, Uggt1, Mcu, Tm9sf2, Rbbp6, Fscn1, Igf2, Tmem216, Piwil2, Camk2d, Med17, Cyp46a1, Enkd1, Lsm8, Tmsb4x,
Lrrc58, Hdac1, Inip, Zfyve27, Wdr45, Prkag2, Abcg2, Map3k20, Adtrp, Phc3, 9030612E09Rik, Nceh1, Tada1, Rab5c, Gcat, Asap2, Mms19, Serpinf1, Osbp2, Ccar1, Kcnj3, Lsm1, Smim12, Cyp20a1, Slc25a46,
Dennd2b, Tra2a, Tmem164, Rarg, Zbtb17, Tigit, Crlf2, Ticam1, Ctdp1, Fzd8, Pip5k1c, Gm11172, Mybpc1, Tmtc3, Ugt2b34, Ikbkb, Npr1, Mbtd1, Dph5, Lipt1, Lrrfip1, Slc22a8, Cnn3, Prmt2, Gm10135,
Cyrib, Snapc3, Or6c6c, Gpx1, Dusp28, Rapgef2, Rbm12, Trub1, Galnt10, Zfp449, Chrnb1, Txnrd3, Idi1, Golga2, Commd5, Dpp7, Ryr3, Slc52a2, Acot1, Slc61a1, Gtf3c6, Prr35, Egr4, Ppp1r1b, Tmc4,
Riok2, Bcap29, Cog7, Gm20537, Snx30, Mst1r, Dtnbp1, Gjb2, Man1c1, H1f3, Ccdc186, Fut10, Dock8, Dgkz, Rbm19, Dynlt2b, Fcsk, Gpr19, Adh5, Txndc11, Iws1, Trim65, Id3, Nif3l1, Slc6a4,
Chrna6, Nr5a2, Heatr1, Sfswap, Dop1a, Gatc, Ybey, Srm, Gpaa1, Slc25a33, Becn1, Taf7, Hps3, Arf4, Ccdc32, Pafah2, Snf8, Mt-Cyb, Drg2, Acta2, Jup, Cep250, Gstm7, Tmem129, Sprr2a1,
Chchd5, Fstl1, Eif3j2, Atp6v1c1, Nvl, Klhdc8b, Sec23ip, Rbm24, Phf5a, Sap30l, Hlf, Zfp263, Rnf14, Dmrt2, Lrig3, Shisa5, Ptpn14, Terb1, Ap2b1, Bhlha15, Ptpn18, Cfap58, Riox1, Serpinh1, Fosl1,
Sp5, Pcdh1, Spring1, Xtbd1, Shld1, Mindy2, Atp5mg, Dpm2, Dstyk, Npm1, Gosr1, Tfb1m, Gusb, Hadhb, Gm10941, Opa1, Chpf, Arhgap20, Tubg1, Gm11042, Canx, Kif20b, Zfp688, Grk3, Tro,
Ccl25, Tg, Aarsd1, Plekhg3, Irf2, Haspin, Snx4, Shld2, Gm17535, Cdh23, D930020B18Rik, Sall3, Ahdc1, Apcdd1, Grik2, Adprh, As3mt, Nrbp2, Nrip1, Drg1, Pla2g15, Exog, Samd12, Fam114a1, Neu2,
Fbxo10, Ist1, Tspyl2, Gch1, Bmi1, Mrps34, Shf, Crlf3, Anxa2, Thoc3, Mrpl12, Gcnt4, Tuba1a, Sfxn3, Cox18, Sdhc, Cdk7, Zfp384, Camk1, Tmem131l, Kat7, Gnl1, Cradd, Spocd1, Lect2,
Zfp182, Cyb5r4, Usf1, Tepsin, Mrps15, Psma2, Rcc1l, Zbtb35, Xxylt1, Scrib, Stmn2, Rom1, Txlng, Rbm38, Acss2, Pcnx4, Cd4, Banp, Atp13a3, Slk, Tmem270, Syt10, Bicc1, Snrnp35, Fbxw9,
Gstcd, Unc5b, Il3ra, Rps6kl1, Sh2b1, Zfp451, Polr1d, Polr1g, Avl9, Commd4, Prss23, Eloa, Zkscan16, Cstf1, A830005F24Rik, Cracdl, Lin28a, Arhgef17, Comtd1, Otub1, Lars2, Crtc1, Rnase6, Pck1, Gbp5,
Utp23, Tmem158, Hus1b, Arhgap18, Stk35, Vpreb1a, Hspa1l, Ankrd55, Zxdc, Mtnap1, Rbm45, Clca4a, Irf3, Rai14, Fubp3, Plekhh1, Gdi2, Ass1, Dnajc1, Zbtb3, Katnal1, Rhbg, Prkaa1, Ltf, Arhgef37,
Rbmx2, Ctu1, Ralb, 4930583I09Rik, Irf7, Prss41, Slc35g1, B930094E09Rik, Hivep1, Abcc2, Bmal2, Cox6c, Apoo, Nbn, Ociad1, Eftud2, Det1, Mblac1, Grhl2, P2rx3, Atp11a, Smg9, Smok2b, Gtf3c4, Zfp423,
Tm2d2, Ippk, Mtmr7, Cdh6, Slc7a9, Crmp1, Fam178b, Armc10, Txndc9, Chac1, Ifih1, Ceacam2, Ciao3, Cdc7, Mettl3, Tmem52, Cib2, Or13c7, Inpp1, Vdac2, Tnk2, Ttc3, Zfp341, Desi2, Plac8,
Pdia6, Zfp207, Rwdd4a, Ranbp2, Magohb, Dnaaf6, Rab11a, Rlf, Nap1l5, Exosc5, Sybu, Erp44, Cyp2j13, Ldhb, Adgra2, Grsf1, Flvcr2, Slc17a4, Rock1, Fbxl5, Sco2, Orc4, Szt2, Polr2l, Pip5k1a,
Ankrd50, Maged2, Tcea2, Cflar, Bccip, Mterf2, Lzic, Rimkla, Fam133b, Ipo4, Gtf3c3, Igll1, Eif2a, Cnksr3, Zbtb12, Niban2, Slc2a1, Rpl14, Helz2, Adck2, Cep55, Zfp974, Krt15, Gale, Cd24a,
Grb10, Myo9b, Uba5, Sh3yl1, B3galt6, Fmn2, Elp6, Tceanc2, Zfp386, Esrrb, Mrpl46, Dact1, Nav3, Pierce2, Gpr108, Scg3, Tmco1, Prl6a1, Psme3ip1, Adam23, Scn8a, Uxt, Neurl1b, Spag7, Cacna1e,
Kansl1, Themis2, Wdr62, Mok, Nat8, Tox4, Vav3, Rusf1, Gtf2f1, Vars1, 6430550D23Rik, Thsd1, Vps51, Slc39a9, Atrip, Myo10, Agpat2, Dnajc28, Ppil2, Ptcd3, Oas1a, Ost4, Prkra, Ugt8a, Slc29a2,
Chp1, Polr1a, Lmbr1l, Cib1, Cmtr2, Iqgap2, Nxf1, Adrb2, Rtel1, Dmtn, Trp73, Bcat1, Nufip1, Sec31b, Rab20, Oasl2, Hemk1, Xk, Porcn, Rcan2, Fasn, Fen1, Tut4, Disp1, Ykt6,
Map2, Cyp4f16, Phrf1, Slc5a1, Cldn2, Capn5, Rhoj, Minpp1, Rab18, Glb1, Gfer, Saxo1, Kcnh5, Inpp5f, Ubn1, Map2k3, Ephx3, Ednra, Slc46a2, Cct8, Prkci, Ptdss2, Utp14b, Nt5c, Phyhipl,
Fbxo25, Mpv17l2, Baz1a, Zfp661, Cntln, Cercam, Vdac3, Veph1, Defb52, Fchsd1, Gnmt, Nipal2, Lgr4, Gmppb, Atp5pb, Fgd6, Dctn6, Zswim5, Ces3b, Cast, Rgs2, H2ac20, Polr1h, Ppp3r1, Zcchc17,
Tmem65, Dcps, Col11a2, Socs1, Esrra, Txn2, Zpbp, Mafb, Pex11a, Slc71a2, Alg3, Limd1, Atg14, Tmprss13, Cenatac, Fzr1, Rasl10b, Phb1, Ppp4c, Srr, Kpna3, Ezr, Mrtfa, Lrrc31, Cnnm2,
Fnbp1l, Pdk2, Fdx2, Abi2, Ift172, Aldh3a2, Prss28, Tjp2, Rad21, Aph1a, Col25a1, H2bc18, Stradb, Thap7, Aim2, Rpl10, Zfp24, Gm28038, Per1, Fbxo30, Ctse, Cep135, Fchsd2, Cela3b, Map9,
Myo5c, Kif26a, Sowahb, Zfp597, Pxylp1, Fzd3, Slc29a4, Cpped1, Spef1, Cyp3a11, Pgpep1l, Phlda3, Adam33, Inpp4a, Trim39, Calr, Mex3d, Usp32, Sprr2a3, Ptgr1, Inpp5e, Arhgap28, Sstr2, R3hdm2, Myo15b,
Dbil5, Peds1, Tmem218, Rcan3, Septin7, Cdk14, Coa7, Nr4a3, Cbr3, Trav21-dv12, Gm20708, Riox2, Usb1, Dennd5a, Dnah17, Pklr, Vwa5a, Csnk1e, Vps39, Ppp1r3e, Dnaaf4, Lysmd1, Ccm2, Sgpp2, H2-Q7,
Traf1, Dok4, Bmal1, Ddah2, Eeig1, Hnrnpa2b1, Gemin7, Zfp879, Elk1, Rttn, Rpl18, Hnrnpu, Slc44a1, Pi4ka, Mettl22, Pbk, Scyl1, Tmem38a, Sytl1, Gm11992, Mlx, Nt5c2, Klhl9, Atp6v0e2, Irag2,
Alad, Akr1c19, Lgals1, H2-T10, P2ry1, Mia2, Cyp4a30b, Dgkd, H2ac4, Tbkbp1, Tmem258, Myh14, Polr3gl, Cluh, Brk1, Nmnat3, Cchcr1, Limch1, Lrrc8d, Abhd16a, Pik3cb, Lpo, Fanci, Eme2, Cav1,
Atp5mf, Rac1, Sirt3, Rfc3, Muc17, Gtpbp4, Glmp, Vmn2r8, Cltb, Rbp2, Crybg2, Crip1, Atp2b2, Dzip1, Eif3b, A930004D18Rik, Tbc1d10b, Lbp, Aig1, Fmn1, Slx1b, Tmem18, Avpi1, Lrp1, Rab24,
Ttf1, Mrps2, Mtch1, Ap1g2, 4933424G06Rik, Prss36, Prkg2, Limk2, Txnrd2, Hpf1, Zfp637, Ctxn1, G6pc1, Prpf31, Tspyl1, Tuba1c, Kcnh7, Utp18, Chd6, Lmnb2, Btbd18, Adamts4, Styx, Sec31a, Lrp10,
Lbr, Celf6, Ift88, Gspt1, Bloc1s5, Rab23, Taz, Kif26b, Fam221b, Cldn1, Med25, Atg16l1, Uggt2, Haghl, Nus1, Dst, Zfp160, Tnrc18, Efna1, Fetub, Prrg4, Lmnb1, Prickle1, Sub1, Mia3,
4930507D05Rik, Nfyc, Whr1, Uqcrb, Lrpap1, Zfp580, Azin2, Cdkn1c, Pax5, Zfp768, Ddx47, Anp32e, Ubl4a, Tmem267, Iyd, Abca2, Flna, Arl15, Prpf4, Pex19, Ino80b, Dennd6b, Anxa10, Cyp2w1, Akr1c13,
Mcam, Dlgap5, Pcdh7, Ptms, 2510039O18Rik, Alg13, Tefm, Clip2, Wdr36, Ap2a2, Cblb, Apol7c, Tmem94, Telo2, Dnajb14, Cryzl1, Zfp609, Zbtb38, Or4d11, Ubl7, Smim7, Artn, Zfp677, Ccno, Rara,
Ptgfr, Ero1a, Snx8, Cfap300, Gpsm2, Nemp1, Stx1a, Bmp2, B230307C23Rik, Gm5414, Ttn, Rheb, Sh3bp1, Kctd2, Ndufa2, Hes6, Lnpk, Slc35d2, Mxd4, Zfp58, Mob1a, Rmnd5a, Morc3, Zyg11a, Ccdc30,
Emd, Nr0b2, Slc16a5, Acot4, Acadm, Ogdh, Itgb1bp1, Pla2g1b, Hdhd3, Hdgfl2, Cyp4f17, Tnc, Irak2, Slc25a5, Zfp846, Vegfc, Mrpl40, Vps35l, Mob3a, Vwc2l, Cops6, Map3k3, Ethe1, Rab3gap2, Calm1,
Pcbp3, Mical1, Fbxl18, Orc3, Icam5, Tsfm, Nr6a1, Hras, Tmem144, Adora2b, Srxn1, H2ac7, Nup205, Ovca2, Klf13, Meig1, Tomm40l, Dido1, Gm28434, Gstm4, Wdr53, Ddb2, Slc47a2, Nbeal1, Fras1,
Sco1, Utp15, Esam, Chka, Sarm1, Ca9, Trav10d, Zp1, Chmp2b, Ptchd1, Borcs7, Dsn1, Kcnmb4, Phkb, Cenpl, Abraxas1, Usp10, Hmgn1, Shroom2, Tmem11, Cspp1, Cnpy3, Pigu, Ppwd1, Ptp4a3,
Sox12, Sem1, Klk14, Nbr1, Vma12, Ercc4, Rbm4, Ogfod2, Niban1, Spice1, Socs5, Ikzf3, Sap30, Spag16, Gxylt1, Bud23, Crocc, Rpl13, Nfatc2, Ssrp1, Zp2, Pop5, Zmpste24, Zfp786, Atf5,
Cd82, Tifa, Cdk16, AY074887, Kdelr1, Dhdds, Mfap1a, Oxr1, Smim29, Nudt9, Myom2, Ptpn12, Areg, Clip3, Fcor, Akirin2, Tsr1, Sh2b2, Nat2, Slc26a11, Fam241a, Rpl30, Sec62, Zfp408, Shank3,
Spmap2l, Spop, Bdh1, Ssh2, Akt2, Cdpf1, Thumpd3, Trappc13, Arl6ip4, Sp9, Top3a, Llgl2, Cyp2b10, Lcmt2, Traf7, Katna1, Vgf, Reg3g, Mau2, Pole, Rassf8, Megf8, Cotl1, Ddhd1, Zfp617,
Slc16a1, Tdrd7, Parp6, Simc1, Cope, Crbn, Lpar5, Eif1ax, Il1r1, Xrra1, Tmbim4, Cndp1, Slco5a1, Zfp655, Dgcr2, Mri1, C1rl, Rnf144a, Rbfox3, Eln, Mnd1, Nup155, Zfp784, Vps11, Fam117b,
Arpp19, Dlg5, Nfkb1, Dusp16, Psmf1, Gm28044, Pde8a, Uspl1, Lepr, Ankrd22, Aggf1, Mon1a, Cep85, Sparc, Cdh18, Uxs1, Actr3, Dot1l, Asb8, Farp2, Snx12, Bmpr2, Rps6ka6, Aunip, Ubb,
Cox19, Rhbdl2, Dip2b, Surf4, Lrrk1, Pcnp, Wdr31, Fgfrl1, Timm10b, Nr2c2, Tecpr2, Mtarc1, Slc37a2, Itprid2, Sugp2, Frat2, Wnt2b, Qrich1, Oplah, Ppp4r3a, Rbm46, Paxbp1, Pgm2l1, Clic6, Aars2,
Cd244a, Cmc2, Wdtc1, Hibch, Traf5, Ggct, Marf1, Hrh1, Rps23, Cd63, Wdr11, Usp12, D930048N14Rik, Arhgef39, Mxra8, Shisa4, Myom3, Tmem86b, Ctnnb1, Gspt2, Fcf1, Maea, Nlrx1, Acot13, Dda1,
Arhgap10, Rnf114, Ccdc50, 9130008F23Rik, Cpsf7, Atp5mk, Nkrf, Eif4ebp2, Baiap3, Zfp35, Cebpb, Slc38a7, Nf1, Katnb1, Mlxipl, Alg9, Slc7a2, Prkn, Dok2, Fam171a2, Derl3, Ehmt2, Plekhf1, Grap, Trpm5,
Rnf207, Inpp5a, Gm49948, Slc13a4, Dynll1, Ephx2, Ankrd10, Gdf9, Asphd1, Ptprm, Smim35, Plekha5, Sec63, Hist1h2ap, Dmac2l, Cenpn, Gtpbp10, Rgl2, Pigt, Wdr46, Pdap1, Rnmt, Masp2, Sdr39u1, Eif3k,
Eif2b5, Golga4, Phax, Ubp1, Plscr1, Scml2, Abhd10, Ppt1, Vmac, Zfp575, Rad18, Phf23, Eri2, Tmtc4, Sbpl, Syngr2, Spats2, Mrpl34, Ppp2r3c, Znhit6, Yjefn3, Cers2, Slc51a, Ints7, Itpkc,
Gramd1c, Mob2, Abcd3, Rnf138, Tmem80, Ncbp3, Ninl, Abhd15, Ube2k, Snap47, Dnah7a, Prpf18, Med13l, Mllt10, Gad2, Bag6, Rita1, Zcchc7, Peak1, Rbm33, Zfand4, Rab3ip, Zfp454, Sema4d, Dhx33,
Tcf23, Rhoc, Edaradd, Kmt2d, Hdac11, Zfp704, Alg8, Prmt5, Pcna, Acoxl, Clk4, Pfn1, Pidd1, Kdm1b, Rfx7, Ermardl2, Pakap, Spata13, Knl1, Tnrc6b, Or8d2, Hddc3, Camsap2, Srd5a1, Cthrc1,
Nudt7, Ptpn1, Tspan17, Col6a6, Itga8, Dhrs7b, Ttll8, Agbl3, B3galt4, Nfya, Cabp2, Zfp692, Asb14, Polb, Poglut2, Zfp236, Rrp15, Ap3m1, Syncrip, Emc7, Timp3, Ccdc159, Psmd5, Tpbg, Stxbp6,
Anxa5, Nol10, Cdc6, Ttc41, Phka2, Dpp8, Pam, Psmc6, Gm37988, Cenpu, Mlh1, Upp2, Ifna4, Tsga10, Kars1, Defb29, Znfx1, Cd38, Paip1, Errfi1, Afg2a, Pabpn1, Rbp1, Gins4, Rasef,
B2m, Gmip, Ggta1, Ralgapb, Rnf208, Rhpn2, Eif4g1, Actn3, Drc10, Aptx, Trim41, Dnmt3l, Dynlt4, Armc8, Smim22, Chd4, Etnk2, Cops5, Cfap210, Tbc1d14, Coq4, Sap30bp, Gm5617, Wdr55, Brd4,
Pla2g2c, Slc16a13, Slc19a3, Rpl15, Gm5447, Stxbp5l, Strn3, Txnip, Arel1, Atad5, Tmem116, Pop4, Grin2c, Snx2, Fuz, Prdm5, Tbccd1, Mcur1, Plcd4, Plpp3, Sectm1b, Camsap3, Lats1, Pola1, Nup62cl,
Wdr18, Lias, Dnaja4, Tfb2m, Cap1, Neurl4, U2af1, Ccndbp1, Pabpc6, Mapk11, Zc3h3, Lzts2, Ctsh, Capstert, Eif4h, Ankrd39, Cnst, Ap1g1, Odad1, Cdr2, Mdh1b, Chpt1, Cttnbp2, Prps1l3, Sult1d1,
Arhgdia, Uros, Zc4h2, Drc8, Hkdc1, Synpo2, Nxpe3, Lrch4, Ubxn10, Zfp54, Dlg4, Trav1, Ripk2, Pcdh19, Plekhs1, Snx32, Chtop, Uevld, Cd68, Tcf24, Plekhg6, Hadha, Rab44, Asphd2, Dbnl,
Spg11, Gm26938, Slc6a16, Ifitm7, Eya3, Ypel5, Aamp, Fndc1, Ctdspl2, Slc26a4, Fam3a, Brwd1, Sgpp1, Tulp3, Cyb5b, Akr1a1, Dhfr, Zic4, Lysmd2, Abcd2, Wdr12, Dram2, Tmem106c, Ccny, Fam220a,
Magi3, Matr3, A730071L15Rik, Cnih2, Aga, Epb41l4a, Khdrbs2, Mapk7, Gpatch3, Cyb5a, Igfbp4, Igfbp6, Synpo2l, Zc3h12d, Arg1, Nos2, Zkscan1, Cep95, Abhd12, Ttll10, Slf2, Clec2d, Bbs4, Nob1, Rbm26,
Trpm2, Sec14l3, Lypd6b, Rnf227, Glt28d2, Gadd45b, Klhl31, Trmt1, Col2a1, BC051142, Gmnn, Nol8, Plek2, Scap, Slc17a8, Mrc2, Pou2f2, Ganc, Pde8b, Ccdc116, Iqcg, Pctp, Sort1, Gm12258, Fbxo9,
Spmip2, Tollip, Abhd11, Slc34a2, Mapk8ip2, Rnpc3, Ism2, Hoga1, Jmjd7, Klhdc4, Dync2h1, Plagl2, Slc25a44, Arl14ep, Rnf38, Slc72a1, Myo18a, Tmem201, Mrpl21, Dctn3, H2-D1, Acsf3, Ssh3, Tusc1, Hycc2,
Gcfc2, Slc38a10, Arid1b, 4933406P04Rik, Irf2bp2, Psme3, Tubgcp4, Rnf13, Ecpas, Gpbp1l1, Pias3, Ints6l, Scfd1, Stard3nl, Malt1, Naa15, Otud6b, Mtnd2, Zfp653, Saxo2, Cyp2c66, Tfdp1, Gadd45a, Batf, Cep350,
Gemin2, Jpt2, Gabbr1, Agmo, Grp, Cep128, 4930523C07Rik, Ccdc43, Luc7l3, Nod1, Prkaca, Thop1, Xrcc4, Nudcd2, Ybx2, Hnrnpa1, Cdc20b, Ywhaz, Tfam, Klhdc3, Mchr1, Mdga1, 1810024B03Rik, Tmem53, Clcn6,
Enpp3, Ago3, Rpusd3, Rnase1, Tyrp1, Unc5cl, Abhd3, Ndufs3, Sack1f, Fam89a, Cenph, 2810408A11Rik, H2bc3, Yy2, Tmem176b, Oaz1, Cyp39a1, Erh, Ifi27, Trappc2, Fdxr, Greb1l, St7l, Cmtm1, Tgif1,
Mboat1, Nav1, Rsrp1, Git2, Rad23a, Khdc1a, Phf1, Ddx18, Ddhd2, Arrdc2, Acd, Parvg, Mlkl, Etnk1, Mettl28, Itpripl1, Ppcdc, Dcaf15, Smg5, Tmem132a, Fbxl12, Mthfd2, Col12a1, Fgf20, 4930544G11Rik,
Ubxn6, Arhgap24, Pdf, Rad9b, Wdfy2, Iah1, Hsd17b10, Slc22a5, Retsat, Plp2, Rgs9bp, Hdac8, Ogfrl1, Eif2ak4, Ddit4l, Cfap97, Mypop, Lrrn4, Kif3a, Reg4, Sf3b2, Snrpf, Kmo, Pknox1, Ift74,
Atp6ap1, Wwc2, Miga2, Gsn, Fkbp6, Uchl5, Gpc2, Tmem147, Ptk2, Fam184a, Pi4kb, Slc5a8, Cldn18, Rrbp1, Glis2, Adam11, Cep57l1, Exo1, Palld, Ergic3, Eif4g2, Gramd4, Ints13, Defb36, Fbxo21,
Lbx1, Polr3f, Pkp2, Fhip2a, Eef1akmt2, Slc43a2, Chek1, Ecsit, Peli3, Ythdf2, Caln1, Retreg2, Czib, Caprin2, Snrnp25, Pan2, Lyplal1, Zfp414, Rhot1, Cd55, Ddr2, Llgl1, Alkbh8, Tars2, Dtx2,
Kpna4, Tatdn1, Phyhd1, Cfap69, Prss8, Necap2, Tmppe, Shc1, Traj4, Gm20422, Pkhd1, Septin2, Fam98a, Unc13b, Nucb2, Abhd12b, Mtmr4, Resf1, Bahcc1, Dgke, Sart3, Pomk, Clstn1, Eipr1, Mettl23,
Rpl7, Prr15l, Spata24, Trappc12, Zbed3, Ppp2r5b, Rnf123, Pmel, Nit2, Pfas, Glt6d2, Scn9a, Amz1, Igfbp2, Mprip, Taf1, Gak, St8sia6, Mvd, Rnaset2b, Slc39a7, Mapkapk3, Dhcr24, Zswim2, Cabyr,
Api5, Hhat, Ddx46, Slc35e3, 1700064H15Rik, Vrk2, Foxd2, Abcg8, Atp1b3, Acp2, Cyb561a3, Hspb6, Acvr1c, Ak5, Cog2, Trim15, Nos1ap, Echdc2, Trim17, Emsy, Fip1l1, Copg2, Nde1, Kntc1, Aldh3b1,
Ik, Phykpl, Tssk6, Flywch2, Mtpap, Mfn1, Tex22, Tnxb, Prn, Gm14393, Cuta, Slc25a16, Nfrkb, Stam2, Dclk2, Cyp2c38, Tppp3, Pkia, Stk17b, Mocs2, Pex16, Zfp105, Acy1, Bltp1, Cerkl,
Pwwp2a, Tnfrsf12a, E130116L18Rik, Knstrn, Tmem123, Phf3, Clcn2, Zbtb40, Pced1a, Ugt2a3, Sike1, Tfg, Niban3, Stard8, Slc2a9, Ocln, Mta3, Tmem259, Fbxl21, Fmo1, Pfkp, Cdiptos, Pax2, Clec4f, Rerg,
Snai3, Ppp2cb, Lmtk2, Esrp2, Mms22l, Nusap1, Map1a, Zfp418, Smg8, 2010109A12Rik, Wdr3, Chchd2l2, Lipt2, Styxl1, Dr1, Cdk4, Stau2, Nxph4, Dhx35, Mfsd2b, Bod1l, Ipo11, Cd101, Coq3, Nub1,
Catsper2, Ankrd35, Ncbp2as2, Zfp638, Glod5, Tstd2, Rnf126, B4galt5, Lemd3, Slc9a5, Ccdc90b, Capn10, Eif5a, Apbb1, Adgrl4, Chrm3, Trnt1, Ubn2, Dqx1, Bglap3, Rps6ka1, Lin7c, Dmwd, Ppp1r12a, Wars1,
Gm5475, Prg3, Cfap45, Dele1, Zbtb48, Ahcyl2, Acss1, Hax1, Depdc1b, Hif3a, Acbd4, Nptn, Rlim, Bbip1, Qki, Igkv6-32, Pde7a, Sorl1, Tmem41b, Art5, Foxi3, Trap1, Bri3, Pptc7, Dnase2a,
Cldn23, Pde4b, Plagl1, Mindy1, Asl, Gm26596, Igtp, Trak1, Sp1, Polr3b, Srp19, Tulp4, Svip, Ddx24, Etl4, Gba2, Pdlim5, Camkmt, Rsu1, Atad2, Lamp2, Rpp14, Fadd, Plbd1, Mphosph6,
Grcc10, Bnip2, Ablim2, Med8, Ipo9, Ccng2, Carhsp1, Socs3, Bicd2, Gins3, Zc3h12a, Adap1, Naaa, Mrm3, Galnt1, Cntnap3, Pdik1l, Tango2, Selenbp2, Exosc3, Casp7, Rpl36, Tceal5, Gabrr3, Or2g7,
Slc26a8, Blnk, Bpi, Acot10, Kctd6, Dyrk1b, Lin9, Mdp1, Cisd3, Snrk, Trp53bp2, Mapk1ip1, Prkacb, Mier2, Gosr2, Rab5if, Zim1, Fbxl6, Rrp9, Polr3h, Lipn, Opn1sw, Klhl20, Mcee, Dpagt1,
Zfp560, Ptger3, Ppfibp2, Map3k5, Adsl, Bard1, Zfp1, Zc3h6, Crocc2, Insr, Fcgr2b, Syvn1, Dus4l, Haus7, Ndufb10, Stx7, Acly, Bmp1, Chil3, Vps37d, Zcchc8, Epc2, Zfp791, Btnl2, Ogg1,
Rb1cc1, Ddit4, Tnfaip8, Fam120a, Kcnip2, Tspyl5, Pimreg, Pim2, Rbmxl1, Shank2, Fxr2, Nacc2, Tbc1d22a, Zfp287, Rtn2, Zbtb33, Zfp92, Pabpc1l, Pcolce2, Lgalsl, Adh6b, Cox5a, Afg1l, Nifk, Zfp938,
Zfp953, Tmem115, Oxsr1, Hars2, Fto, Sgsm2, Nup35, Cnep1r1, Aifm2, Etf1, Lpcat3, Rasgef1b, Flt3l, Cbx8, Ralgps2, Snx19, Hlx, Dact2, Sack1b, Abtb3, Tmco4, Nphp3, Pot1b, Adi1, Nsmce3,
Ppil6, Itpripl2, Adat3, Ap2m1, Nup88, Igsf9, Inppl1, Eif4ebp3, Gramd1b, Cbfb, Mxra7, Ankrd40cl, Spns2, Hectd3, Tymp, Cep170b, Maip1, Smarcd2, Kif3b, Kdelr2, Lama2, Ubxn2a, Trmt61a, Eif2ak1, Syt13,
Abcc3, Phlpp2, N4bp3, Krt222, Lamb2, Zc3h14, Nars1, Eif2b3, Bclaf1, Kyat3, Irak3, Gla, Rad51ap1, Itga9, Sgk2, Eid1, Golm1, Sgta, Arhgef12, Actb, Gpld1, Golgb1, Ccdc87, Slc26a2, Usp34,
Acox2, Col23a1, Reep3, Ifi47, Mettl18, Cgref1, Crisp2, Smim33, Nr1i3, Nhlrc3, Tigd5, Bpnt1, Unc5a, Gm9903, Pdcd11, Itgav, Tedc2, Arsa, Rnf139, Ca12, Orc2, Ces1d, Lama5, Bag1, Gkap1,
Metap1d, Atp10a, Raly, Kank1, Gatd3a, Adamts6, Setdb2, Ppic, Tctn1, Fzd6, Tbc1d31, 1700128F08Rik, Oas1e, Gcc1, Rragb, Zbtb14, Masp1, Dcdc2a, G3bp2, Pcdh9, Cul7, Fam228b, Nprl3, Duxf3, Far2,
Slc12a8, Ccdc175, Usp28, Snapc4, Fam90a1b, Zbtb18, Nat8f1, Cdc123, Ift140, D3Ertd751e, Tmem183a, Mpz, Antxr2, Mtif2, Znhit3, Uox, Trappc3, Entpd6, Map3k14, Stk39, Acap3, Mindy3, Rec114, Fank1, Dgka,
Rpl8, Sptssb, Gtf2h1, Sirt6, Nom1, Vps37c, Ctso, Fig4, Nmnat2, Ccng1, Zfp868, Anapc2, Rala, Ifitm3, Ifnar1, Glul, Syn1, Aspm, Glipr1, Rnf214, Hsp90aa1, C1qtnf1, Panx1, Erbin, Plpp6,
Dnajc7, Vipas39, Zfp367, Zbtb39, Acp1, Sema6a, Tti1, Grn, Nampt, Mmaa, Krt23, Plat, S100a1, Ovol1, Cars1, A930033H14Rik, Dusp14, Plxna1, Abca6, Tmx3, Rspo1, Pgghg, Cdc20, Pabpc4, Socs7,
Otud5, Rrm2b, Rps20, Vta1, Poln, Morf4l1, Spag4, Tnfrsf4, Cc2d1a, Tardbp, Galnt11, Kdm4d, Tceal9, Hikeshi, Tmem181a, Cert1, Trpc4, Slc68a2, Zfp800, Scpep1, Nck1, Isg20l2, Hdhd2, Zfp748, Lmod2,
Dsel, Cenpe, Prdx2, Psmd14, Nup58, CN725425, Rgs13, Mydgf, Kdm7a, Uba1, Mocos, Fnip1, Ndufb11, Pnpla6, Ccdc110, Zfp184, Atp6v0a4, Fbf1, U2af2, Ppp1r12b, Osmr, Ercc6, Rnf225, Fam91a1, Vps33a,
Slc67a1, Tex19.1, Spaca9, Sdhaf3, H2-T23, Usp8, Dpp4, Hycc1, Ruvbl2, Ptp4a2, Trgv1, Fndc3b, Ccbe1, Rab36, Cdk2ap2, Pank2, H2-Q4, Pnrc2, Smarca5, Topbp1, Myo1b, C1qbp, Zmat2, Unc93a, Irf2bp1,
Cnp, Tmem198, Btnl6, Mycl, Vcpkmt, Erbb2, Sptbn4, Zkscan14, Dolpp1, Cd151, Irf6, Fbln2, Pdss1, Ripor2, Arhgef16, Zfp407, Snx25, Gm29609, Cep76, Dnaja3, Adck1, Nop16, Sat1, Dazap1, Rab6a,
Lsm14b, Usp3, Rev1, Camkk1, Asnsd1, Pla2r1, Rassf3, Rab42, Skic8, Atp6v1f, Rps16, Safb2, Dennd4c, Prdm1, Atxn10, Ccl2, Nploc4, Prss55, Sptb, Clps, Arfgap2, Ell2, Sgk3, Paqr5, Naip6,
Zfp444, Fnip2, Ripor3, Med4, Rexo4, Lrmda, Pdgfa, Dgat2, F8a, D330020A13Rik, Acta1, Map3k7, Atp6v0d1, Sfxn5, Gpalpp1, Gpcpd1, Cstf3, Fbn1, Tmeff1, Arhgap29, Selenok, Hykk, Mettl4, Ankrd17, Ttc14,
Wwox, Gbp8, Egln2, Itgad, Psma6, Slbp, Aqr, Slc66a3, Cep162, Mrm1, Cebpz, Dusp12, Fstl5, Mon1b, Tnrc6c, Trim30a, Rnf170, Reep2, Coq6, Cd22, Cpsf6, Arhgap27, Hs3st6, Rab5a, Aacs,
Cers6, Itga7, Tppp, Gsta2, Eif3c, Ank1, Krtap19-3, Ptpn2, Trim59, Exosc8, Apba3, Cdk2, Eps8l2, Klk5, Mideas, Cxxc1, Pacs2, Brd10, Pigz, Pex11g, Rpp25, Rab10, Kmt2e, Xaf1, Drd1,
Gm42791, Ttc9c, Amd1, Ttc17, Slc7a10, Aplf, Prss57, Etaa1, Pogz, Zfp658, Gm11214, Adgrg7, Zfp729b, Tbl3, Sugp1, Rundc3b, Dut, Lyset, Gramd2b, Ago2, Vil1, Ms4a8a, Tmem260, Kcnj15, Bud31,
Atat1, Acr, Phtf1, Orm2, Atf6b, Cmya5, Odf2, Hbq1b, Slc23a2, A1cf, Fam216a, Wfdc15a, Ccnyl1, Sertad1, Xrn2, Mal2, Snapc1, H1f7, Usp19, Ppp1cb, Zmynd8, Skic2, Rfx8, Kremen1, Glrx5,
Ark2n, Fgf1, Slc9a1, Ptges3, Bcl11b, 2010315B03Rik, Me2, Pcdhgc3, Garre1, Mbtps1, Tiprl, Nkx6-1, Ssbp2, Setd1a, Kbtbd8, Pck2, Dapp1, Pdk4, Cdc14a, Ldlrap1, Zdhhc1, Slc2a3, Wtap, Gltpd2, Fzd7,
Trim68, Ppp2r2c, Fbxo34, Vdac1, Mapkapk2, Zfyve26, Kctd19, Dap3, Leo1, Appl2, Eps15, Prr3, Vapa, 4930447C04Rik, Kctd7, Dysf, Pemt, Cox8a, P2rx5, Cacng5, Tcp1, Pts, Rasgef1c, Oaz2, Polr2c,
Pias2, Fhit, Gm826, Tars1, Ttll5, S100b, Sptbn1, Krt13, Fam8a1, Fxn, Erlec1, Cadps2, Wdr37, Traj44, Gatm, Msi2, Abl2, Ankrd13a, Itih3, Coasy, Zfp354a, Kank2, Foxn3, Kcnc3, Hus1,
Oas2, Osbpl7, Svopl, Pitpnm1, Arrdc1, Zbtb44, Ep300, Casp1, Tmem263, Gm28051, Snrnp48, Amdhd1, Cd72, Usp22, Fbrsl1, Mrpl44, Or4d2, Eif5, Klf7, Dock3, Usp5, Sec23b, Gm19684, Tut1, Dpy30,
Lima1, Srrm4, Ccser1, Lpin2, Ptprs, Mcmbp, Myo1a, Rgsl1, Atp8b3, Pnpla3, Fbh1, Clmp, Sun2, Eps8, Shmt2, Cyp1b1, Tmtc1, Ttc8, Susd3, Speer4d, Slc60a2b, Ttc34, Shc3, Ints14, Stk40,
Wnt5b, Smim15, Wasf2, H2-K1, Tmbim1, Rpl27, Trip6, Bcar3, Arhgap32, Ccdc71l, Rpp40, Extl3, Tmod3, Ube2j1, Tafa5, Atp6v1g2, Spag9, Myt1, Maskbp3, Cth, Dnajc9, Usp31, Ephb4, Clp1, Taf4b,
Mesd, Mapk12, Rab1a, Ggt5, Wrn, Micall1, Cdk6, Ccl28, Nop53, Ccdc124, Lefty1, Slfn2, Tlk1, Hhip, Ctbp1, Lamtor5, Epn1, Gm10384, Cct4, Tmem248, Lgr6, Emc4, B3gnt2, Plxna3, Cops4,
Secisbp2, Slc12a9, Timm21, Usf3, Cftr, Dnajb2, Zdhhc21, Alg5, Thap4, Wipf2, Ddx52, Tmem45b, Zfp148, Rnls, Poc1b, Fbxo46, Strap, Pmpca, Ndufb3, Tnfrsf11a, Pdia4, Arap2, Ndufv2, Sod2, Prdx6,
Chmp4c, Dmrtb1, Orai2, Atg13, Dgat1, Pom121l2, Parp2, Nol4, Lypd6, Rab25, Gpr151, Serac1, Lrp2bp, Ugt1a9, Gm29427, Gprc5b, Slc38a11, Sec23a, Dpysl3, Gem, Ankrd6, Plekha2, Ptprr, Tmem170, Ndufaf4,
Pcdhb4, Sumo1, Pheta1, Romo1, Kdm5d, Hmgcs1, Polr2f, Fam110c, Nipbl, Madd, Tspan6, Pdgfc, Esp1, Mansc1, Hmgb3, Arih2, Cldn15, Sgsh, Dcp1a, Ccnb2, Psmd11, Prap1, Sh3d19, Hps5, Snw1,
Tmem219, Azi2, Kif22, Arl4d, Fam174a, Stxbp4, Onecut3, Cox6a2, Slc39a4, Spred1, Lonrf3, Gpa33, Dnajb11, Slc25a23, Zfp963, Cela1, Prkg1, Zmym6, Bbx, Ces1e, Aurka, Coa6, Dyrk1a, Thap11, Tmem43,
Lgi2, Pgap2, Tbc1d20, Fbxo3, Akr1b10, Nwd1, Rhobtb3, Fam161b, Ccdc85a, Glyctk, Iqce, Ctnnd2, Psmc3, Gtf2h3, Cacnb3, Sprtn, Hmga2, Zfp217, Selenow, Fam237b, Ftcd, St3gal2, Umps, Heph, Dnah2,
Tmem200a, Xkr8, Klhl25, Kif28, Spdl1, Sema7a, Stil, P2ry4, Pkig, Picalm, Nr2c1, Hic1, Tnfrsf11b, Hbegf, Amdhd2, Smpd4, Frg2f1, Mgat2, Cdkn2b, Ibtk, Atg4b, Nubpl, Zbtb4, Atg4d, Mcm3ap,
Yju2b, Cfap263, B3gat3, Ubtd1, Elof1, Mrpl33, Nabp2, Hcrtr1, Nlk, Tshz1, Mtor, Pxn, Gm43720, Syne1, Pi16, Pdcd7, Mrps23, Islr, Mafa, Lrrc63, Elf2, Arc, Tmem161a, Tor3a, L3mbtl4,
Paqr8, Klf15, Trak2, Bscl2, Dock7, Tmem39b, Fyttd1, Mc5r, Zfp995, Mmp15, Zfp324, Gtf2e1, Glycam1, Nat10, Xpnpep1, Cplane1, Ubr4, Ing4, Snx18, Tysnd1, Cadm4, Mlph, Cdk18, Trp53rka, Dnajc17,
Heatr5b, Rmi1, Eif2b4, Rfc4, Ube2z, Tspo2, Cimap2, Ube2n, Atp6v0c, Pxdc1, Nfia, Sil1, Tbc1d10a, Cep295, Spag1, Psmc3ip, Scel, Grhl1, Rasl11a, Sigmar1, Sik2, Slc39a3, Scube3, Plxnd1, Polr2h,
Fam13b, Gas7, Serp1, Zfp286, Fv1, Foxo1, Ube2e3, Nat8f4, Sycp2, Klhl34, Erp29, Onecut2, Natd1, Abhd2, Serpinc1, Tox2, Tbc1d24, Tle5, Il34, Arid1a, Xpo5, Tmem210, Dnajc8, Wipf3, Slc38a9,
Mt2, Spmap2, Hormad2, Pask, Slc67a2, Lars1, Pif1, Otud1, Tnfrsf21, Myoz3, Degs2, Ano6, Zfand5, Dcp2, Cdca7l, Fhip1b, Mtfp1, Pinlyp, Tcim, Bbs10, Nt5c3b, Mesp2, Nrg2, Epm2a, Tmem35b,
Fastkd5, Slc20a2, Galnt2, Dnah1, Eif1a, Fbxl2, Cplx3, Armh1, Bst1, Edrf1, Dennd5b, Mob3c, Zfand3, Spata7, Ap1m1, Mix23, Mettl6, Pofut2, Wdfy3, Clmn, Nmd3, Kif3c, Pgc, Ascc1, Lhpp,
Upf2, Apex1, Zbtb49, Trip11, N4bp2l1, Arhgef9, Dnajc10, Klf11, Ripk3, Zfp760, Rdm1, Oas1c, Palm3, Tpst2, Cep97, R3hdm1, Prim2, Dnajb6, E2f2, Tm6sf2, Plk4, Slfn9, Adar, Sidt1, Pals2,
Pitx2, Tor4a, Clcn4, Psma7, Rassf5, Prl2b1, Dus2, Ralgapa2, Rab4b, Bgn, Foxh1, Bod1, Cspg4, Chaf1b, Zfp142, Wfdc10, C1ql4, Ddx20, Tmem245, Thumpd2, Hs6st1, Neu1, Agl, Lime1, Clstn3,
Ccdc77, Ctxn3, Jak1, Tmem169, Trappc9, Cdk5rap1, Zc3h13, Gorasp2, Nbeal2, Nup210, Pde4d, Fra10ac1, Ly6e, Nr1h2, Hacd4, Nradd, Hoxd10, Sgce, Plekhf2, Cers1, Srebf1, S100g, Mrpl20, Mxi1, Zfp446,
Gm28043, D630039A03Rik, Mrpl18, Gpat2, Rnd2, Eddm13, Cks2, Pld3, Sh3gl3, Cbs, Mx2, Snx20, Gm28778, Lrrc14, Mnt, Rgp1, Rwdd1, Samd1, Mboat7, Bap1, Upb1, Notch4, Tdp1, Gpc1, Wdpcp,
Chrnb4, Vmn1r4, Zfp512, Washc5, Cd200l1, Ube2w, Gstp2, Atp6ap2, Ruvbl1, Tmem178b, Raph1, Hexb, Tmem143, Emc6, Yeats2, Lyl1, Schip1, Adh1, Sp3, Cebpd, Pbx2, Ino80c, Sec24c, Morf4l2, Zfp524,
Shd, Trpc7, Tnfrsf18, Ak8, Rprd1b, Bcl7a, Fpgs, Pacsin2, Rpl19, Rps6ka5, Entpd8, Herc6, Arid5b, E2f6, Kcnb1, Psmg2, Pet117, Tmem120b, Map3k21, 9530002B09Rik, Pias1, Mtus1, Fastkd1, Sh2d3c, Pfdn6,
Dixdc1, Ankmy2, Pno1, Mrpl9, Nono, Xrcc5, Scoc, Nme7, Cacna2d2, Pet100, Bbs5, Zbtb16, Hip1r, Xrcc3, Dnaaf1, Man1a, Napa, B430218F22Rik, Chtf8, Dennd11, Dennd3, Dmtf1, Tmem235, Actl6a, Ldhal6b,
Zdhhc20, Mapre2, Irf5, Ccnd3, Prpsap1, Rhbdf2, Gpat4, Arhgef1, Larp4b, Cldnd1, Larp4, Kxd1, Gga3, Rpl37a, Cop1, Syt2, Nmi, Ppia, Spsb3, Adap2, Fbxw4, Zw10, Dnajb5, Enpp4, Ccdc69,
Otos, Per2, Mis18a, Ints1, Camk2a, Flrt3, Zfp740, Asxl3, Cpsf4, Ift57, Zfp606, Twnk, Trmt10b, Nfix, 2210418O10Rik, Mrpl24, Uqcr10, Klc1, Ocrl, Triqk, Avil, Hspb2, Fzd10, 4921517D22Rik, Dnah7c,
Tamm41, Vps26b, Edem3, Tmem82, Ube3d, Gmppa, Srl, Pfkfb4, Rad51b, Rsad2, Actr5, Ncam1, Psd3, Sin3b, Bco1, Adam17, Cry1, Atp5mj, Hcn1, Ptprf, Plin3, Gmfb, Trim62, Emg1, Ranbp1,
Egf, Alg12, Lsm6, Ints9, Sgsm3, Stpg1, Zfp512b, Enox2, Zfp12, Elmo2, Laptm4a, Mapk1, Vamp2, Invs, Osgepl1, Sphk1, Nptxr, Selenot, Iqsec1, Napg, Zfp788, Acss3, Agpat1, Nckap5l, Ndufa6
